Gene set: Abnormal Cecum Morphology MP:0000494
Species: Mus musculus
Database: Enrichr library MGI Mammalian Phenotype Level 4 2024
Set type: genes associated with a phenotype
Resource: http://www.informatics.jax.org/

Genes (40):
- Afdn (afadin, adherens junction formation factor)
- Ap2s1 (adaptor-related protein complex 2, sigma 1 subunit)
- Aspscr1 (ASPSCR1 tether for SLC2A4, UBX domain containing)
- C1qtnf1 (C1q and tumor necrosis factor related protein 1)
- Camkv (CaM kinase-like vesicle-associated)
- Cartpt (CART prepropeptide)
- Casp2 (caspase 2)
- Cdx2 (caudal type homeobox 2)
- Chsy1 (chondroitin sulfate synthase 1)
- Cnr2 (cannabinoid receptor 2)
- Cpne7 (copine VII)
- Crbn (cereblon)
- Efemp1 (epidermal growth factor-containing fibulin-like extracellular matrix protein 1)
- Eppin (epididymal peptidase inhibitor)
- Evc2 (EvC ciliary complex subunit 2)
- Fgf9 (fibroblast growth factor 9)
- Gopc (golgi associated PDZ and coiled-coil motif containing)
- Gucy1b1 (guanylate cyclase 1, soluble, beta 1)
- Ica1 (islet cell autoantigen 1)
- Il2rg (interleukin 2 receptor, gamma chain)
- Irag1 (inositol 1,4,5-triphosphate receptor associated 1)
- Kbtbd12 (kelch repeat and BTB (POZ) domain containing 12)
- Kit (Kit proto-oncogene receptor tyrosine kinase)
- Man2a1 (mannosidase 2, alpha 1)
- Mgst2 (microsomal glutathione S-transferase 2)
- Mllt10 (myeloid/lymphoid or mixed-lineage leukemia; translocated to, 10)
- Nfil3 (nuclear factor, interleukin 3, regulated)
- Ptgs1 (prostaglandin-endoperoxide synthase 1)
- Runx3 (runt related transcription factor 3)
- Sema6c (sema domain, transmembrane domain (TM), and cytoplasmic domain, (semaphorin) 6C)
- Shfl (shiftless antiviral inhibitor of ribosomal frameshifting)
- Slc29a3 (solute carrier family 29 (nucleoside transporters), member 3)
- Slc9a8 (solute carrier family 9 (sodium/hydrogen exchanger), member 8)
- Smad4 (SMAD family member 4)
- Srpk3 (serine/arginine-rich protein specific kinase 3)
- Tlr4 (toll-like receptor 4)
- Tmcc2 (transmembrane and coiled-coil domains 2)
- Tmem248 (transmembrane protein 248)
- Wnt10b (WNT family member 10B)
- ZNF398
